Gene set: Cystic fibrosis ORPHA:586
Species: Homo sapiens
Database: Enrichr library Orphanet Augmented 2021
Set type: genes associated with a disease
Resource: http://www.orphadata.org/

Genes (105):
ABR, AC234582, ADGRF4, AGR3, AHCYL2, ARHGAP21, ARHGAP32, ARL14, ASAP2, ATP1A1, ATP1B1, ATP2C2, ATP9A, BCL2L2, C1orf116, CAPN5, CAPN8, CDC42BPB, CDC42EP5, CDS1, CEACAM5, CEACAM6, CEACAM7, CEP170B, CFTR,
CLCA1, CLCA4, CLIP2, CMIP, CMTM4, COL17A1, DCTN4, DMBT1, DUOX2, DUOXA1, DUOXA2, EPAS1, EPS8L3, F3, FA2H, FAM3D, FER1L6, FOXQ1, FUT3, FXYD3, GALNT5, GIPC1, GJB3, GJB4, GPR15LG,
HR, INF2, ITGA2, ITGA3, ITGB4, ITPRID2, KIFC3, KLF5, KRT20, LAMB3, LRATD1, MAPRE3, MEP1A, MGAT4B, MICALL2, MINK1, MISP, MMP1, MS4A8, MUC13, MUC2, NBL1, NGEF, NHSL3, NIBAN2,
NPTN, PITPNM3, PLXNA2, PLXNB3, PRSS3, PTPRH, PYGB, RAPGEFL1, SACK1E, SCEL, SDCBP2, SDR16C5, SLC6A7, SLC9A1, SLC9A3, SMURF1, SRC, STX1A, TGFB1, TMEM238L, TMEM54, TMEM63B, TNFRSF21, TOM1L2, TP53INP2,
TRIM2, TSC22D1, TSPAN1, TSPAN8, UCN3
